# WP26 Signal Transduction of S1P

Organism: Homo sapiens
Source: miEAA, miRWalk Pathways mature

microRNAs (60):
hsa-let-7b-5p, hsa-let-7e-5p, hsa-miR-1-3p, hsa-miR-100-5p, hsa-miR-122-5p, hsa-miR-124-3p, hsa-miR-125b-5p, hsa-miR-128-3p, hsa-miR-1296-5p, hsa-miR-143-3p, hsa-miR-146b-5p, hsa-miR-148b-3p, hsa-miR-149-3p, hsa-miR-149-5p, hsa-miR-15a-5p, hsa-miR-15b-5p, hsa-miR-16-5p, hsa-miR-17-5p, hsa-miR-181a-5p, hsa-miR-184, hsa-miR-185-5p, hsa-miR-186-5p, hsa-miR-192-5p, hsa-miR-193b-3p, hsa-miR-197-3p,
hsa-miR-199a-3p, hsa-miR-21-5p, hsa-miR-215-5p, hsa-miR-221-3p, hsa-miR-26b-5p, hsa-miR-28-5p, hsa-miR-296-3p, hsa-miR-29c-3p, hsa-miR-302a-3p, hsa-miR-302b-3p, hsa-miR-302c-3p, hsa-miR-302d-3p, hsa-miR-30a-5p, hsa-miR-30c-5p, hsa-miR-30d-5p, hsa-miR-30e-5p, hsa-miR-320a-3p, hsa-miR-320b, hsa-miR-335-5p, hsa-miR-34a-5p, hsa-miR-423-3p, hsa-miR-423-5p, hsa-miR-451a, hsa-miR-483-5p, hsa-miR-484,
hsa-miR-519d-3p, hsa-miR-708-5p, hsa-miR-744-5p, hsa-miR-766-3p, hsa-miR-769-5p, hsa-miR-877-3p, hsa-miR-92a-3p, hsa-miR-92b-3p, hsa-miR-935, hsa-miR-99a-5p
